heme binding (GO:0020037)
Homo sapiens, miEAA, GO Annotations indirect mature

microRNAs (1062):
hsa-let-7a-5p hsa-let-7b-5p hsa-let-7c-3p hsa-let-7c-5p hsa-let-7d-5p hsa-let-7e-5p hsa-let-7f-2-3p hsa-let-7f-5p hsa-let-7g-5p hsa-let-7i-5p hsa-miR-1-3p hsa-miR-101-3p hsa-miR-103a-3p hsa-miR-106a-5p hsa-miR-106b-3p hsa-miR-106b-5p hsa-miR-107 hsa-miR-10a-5p hsa-miR-10b-3p hsa-miR-10b-5p hsa-miR-1178-3p hsa-miR-1180-5p hsa-miR-1183 hsa-miR-1185-1-3p hsa-miR-1185-2-3p
hsa-miR-1185-5p hsa-miR-1199-5p hsa-miR-1200 hsa-miR-1202 hsa-miR-1207-5p hsa-miR-122-5p hsa-miR-1224-3p hsa-miR-1224-5p hsa-miR-1225-3p hsa-miR-1226-3p hsa-miR-1227-3p hsa-miR-1228-3p hsa-miR-122b-3p hsa-miR-1231 hsa-miR-1233-3p hsa-miR-1233-5p hsa-miR-1234-3p hsa-miR-1237-5p hsa-miR-1238-3p hsa-miR-124-3p hsa-miR-1243 hsa-miR-1245b-3p hsa-miR-1247-3p hsa-miR-1247-5p hsa-miR-1250-3p
hsa-miR-1252-5p hsa-miR-1255a hsa-miR-1255b-5p hsa-miR-125a-3p hsa-miR-125a-5p hsa-miR-125b-5p hsa-miR-1260a hsa-miR-1260b hsa-miR-1261 hsa-miR-1262 hsa-miR-127-5p hsa-miR-1270 hsa-miR-1271-3p hsa-miR-1273h-3p hsa-miR-1273h-5p hsa-miR-1277-5p hsa-miR-128-3p hsa-miR-1282 hsa-miR-1285-3p hsa-miR-129-5p hsa-miR-1291 hsa-miR-1292-3p hsa-miR-1292-5p hsa-miR-1295a hsa-miR-1302
hsa-miR-1303 hsa-miR-1304-3p hsa-miR-1306-5p hsa-miR-130a-5p hsa-miR-130b-3p hsa-miR-132-3p hsa-miR-1321 hsa-miR-134-3p hsa-miR-1343-3p hsa-miR-1343-5p hsa-miR-135a-5p hsa-miR-137-3p hsa-miR-140-3p hsa-miR-141-3p hsa-miR-141-5p hsa-miR-142-3p hsa-miR-143-3p hsa-miR-143-5p hsa-miR-144-3p hsa-miR-145-5p hsa-miR-1468-3p hsa-miR-146a-5p hsa-miR-1470 hsa-miR-147a hsa-miR-147b-3p
hsa-miR-148a-3p hsa-miR-148a-5p hsa-miR-148b-3p hsa-miR-148b-5p hsa-miR-149-3p hsa-miR-149-5p hsa-miR-150-5p hsa-miR-152-3p hsa-miR-153-3p hsa-miR-155-5p hsa-miR-15a-3p hsa-miR-15a-5p hsa-miR-15b-5p hsa-miR-16-2-3p hsa-miR-16-5p hsa-miR-17-5p hsa-miR-181a-2-3p hsa-miR-181a-5p hsa-miR-181b-5p hsa-miR-182-3p hsa-miR-1827 hsa-miR-183-5p hsa-miR-185-5p hsa-miR-186-3p hsa-miR-186-5p
hsa-miR-187-5p hsa-miR-188-3p hsa-miR-188-5p hsa-miR-190a-3p hsa-miR-190a-5p hsa-miR-190b-5p hsa-miR-1910-3p hsa-miR-1914-3p hsa-miR-1915-3p hsa-miR-192-3p hsa-miR-192-5p hsa-miR-193b-3p hsa-miR-193b-5p hsa-miR-195-3p hsa-miR-195-5p hsa-miR-196a-3p hsa-miR-196a-5p hsa-miR-196b-5p hsa-miR-197-3p hsa-miR-1972 hsa-miR-1973 hsa-miR-1976 hsa-miR-199a-3p hsa-miR-199a-5p hsa-miR-199b-3p
hsa-miR-199b-5p hsa-miR-19a-3p hsa-miR-19b-3p hsa-miR-200a-3p hsa-miR-200c-3p hsa-miR-200c-5p hsa-miR-202-3p hsa-miR-203a-3p hsa-miR-203b-3p hsa-miR-204-3p hsa-miR-204-5p hsa-miR-205-5p hsa-miR-206 hsa-miR-208a-5p hsa-miR-208b-5p hsa-miR-20a-3p hsa-miR-20a-5p hsa-miR-20b-5p hsa-miR-21-3p hsa-miR-21-5p hsa-miR-210-3p hsa-miR-211-3p hsa-miR-211-5p hsa-miR-2110 hsa-miR-2114-5p
hsa-miR-2115-3p hsa-miR-2116-3p hsa-miR-212-5p hsa-miR-214-5p hsa-miR-215-3p hsa-miR-215-5p hsa-miR-216a-3p hsa-miR-216a-5p hsa-miR-217-5p hsa-miR-218-5p hsa-miR-219a-1-3p hsa-miR-219b-3p hsa-miR-22-3p hsa-miR-221-3p hsa-miR-221-5p hsa-miR-222-5p hsa-miR-223-3p hsa-miR-223-5p hsa-miR-2276-5p hsa-miR-2355-3p hsa-miR-2392 hsa-miR-23a-3p hsa-miR-23b-3p hsa-miR-23c hsa-miR-24-3p
hsa-miR-2467-3p hsa-miR-25-3p hsa-miR-2681-5p hsa-miR-26a-5p hsa-miR-26b-5p hsa-miR-27a-3p hsa-miR-27a-5p hsa-miR-27b-3p hsa-miR-28-3p hsa-miR-2861 hsa-miR-297 hsa-miR-29a-3p hsa-miR-302a-3p hsa-miR-302b-3p hsa-miR-302c-3p hsa-miR-302c-5p hsa-miR-302d-3p hsa-miR-302e hsa-miR-302f hsa-miR-3065-5p hsa-miR-3074-5p hsa-miR-30a-5p hsa-miR-30b-3p hsa-miR-30b-5p hsa-miR-30c-1-3p
hsa-miR-30c-2-3p hsa-miR-30e-3p hsa-miR-31-3p hsa-miR-31-5p hsa-miR-3121-5p hsa-miR-3122 hsa-miR-3123 hsa-miR-3124-3p hsa-miR-3126-5p hsa-miR-3127-3p hsa-miR-3128 hsa-miR-3129-5p hsa-miR-3135b hsa-miR-3136-5p hsa-miR-3137 hsa-miR-3138 hsa-miR-3140-3p hsa-miR-3143 hsa-miR-3145-5p hsa-miR-3147 hsa-miR-3148 hsa-miR-3150a-3p hsa-miR-3150b-3p hsa-miR-3151-5p hsa-miR-3152-3p
hsa-miR-3152-5p hsa-miR-3156-3p hsa-miR-3157-3p hsa-miR-3157-5p hsa-miR-3159 hsa-miR-3160-3p hsa-miR-3160-5p hsa-miR-3165 hsa-miR-3166 hsa-miR-3170 hsa-miR-3175 hsa-miR-3176 hsa-miR-3178 hsa-miR-3179 hsa-miR-3180-5p hsa-miR-3182 hsa-miR-3183 hsa-miR-3185 hsa-miR-3187-3p hsa-miR-3187-5p hsa-miR-3188 hsa-miR-3190-5p hsa-miR-3192-5p hsa-miR-3194-3p hsa-miR-3194-5p
hsa-miR-32-3p hsa-miR-32-5p hsa-miR-3201 hsa-miR-3202 hsa-miR-320a-3p hsa-miR-320c hsa-miR-323b-3p hsa-miR-324-5p hsa-miR-328-5p hsa-miR-329-3p hsa-miR-335-3p hsa-miR-335-5p hsa-miR-338-5p hsa-miR-339-5p hsa-miR-33a-5p hsa-miR-33b-3p hsa-miR-33b-5p hsa-miR-340-3p hsa-miR-340-5p hsa-miR-342-3p hsa-miR-342-5p hsa-miR-34a-5p hsa-miR-34b-3p hsa-miR-3529-3p hsa-miR-3605-5p
hsa-miR-3606-3p hsa-miR-3609 hsa-miR-361-5p hsa-miR-3612 hsa-miR-3613-3p hsa-miR-3613-5p hsa-miR-3614-5p hsa-miR-3616-3p hsa-miR-3616-5p hsa-miR-362-3p hsa-miR-362-5p hsa-miR-3622a-3p hsa-miR-3622a-5p hsa-miR-3622b-3p hsa-miR-3622b-5p hsa-miR-363-3p hsa-miR-363-5p hsa-miR-3651 hsa-miR-3652 hsa-miR-3662 hsa-miR-3663-5p hsa-miR-3664-3p hsa-miR-3667-3p hsa-miR-3668 hsa-miR-367-3p
hsa-miR-3670 hsa-miR-3671 hsa-miR-3672 hsa-miR-3675-3p hsa-miR-3677-5p hsa-miR-3679-3p hsa-miR-3679-5p hsa-miR-3680-3p hsa-miR-3681-3p hsa-miR-3688-3p hsa-miR-3689a-3p hsa-miR-3689b-3p hsa-miR-3689c hsa-miR-3689d hsa-miR-369-3p hsa-miR-3692-3p hsa-miR-3713 hsa-miR-371a-3p hsa-miR-371a-5p hsa-miR-371b-3p hsa-miR-371b-5p hsa-miR-372-3p hsa-miR-372-5p hsa-miR-373-3p hsa-miR-373-5p
hsa-miR-374a-5p hsa-miR-374b-5p hsa-miR-375-3p hsa-miR-376a-2-5p hsa-miR-377-3p hsa-miR-377-5p hsa-miR-378a-3p hsa-miR-378a-5p hsa-miR-378g hsa-miR-379-3p hsa-miR-383-3p hsa-miR-383-5p hsa-miR-384 hsa-miR-3911 hsa-miR-3912-3p hsa-miR-3912-5p hsa-miR-3913-5p hsa-miR-3915 hsa-miR-3918 hsa-miR-3919 hsa-miR-3922-3p hsa-miR-3924 hsa-miR-3926 hsa-miR-3927-3p hsa-miR-3928-3p
hsa-miR-3929 hsa-miR-3934-5p hsa-miR-3935 hsa-miR-3938 hsa-miR-3941 hsa-miR-3942-5p hsa-miR-3972 hsa-miR-3976 hsa-miR-3977 hsa-miR-3978 hsa-miR-411-5p hsa-miR-423-5p hsa-miR-424-5p hsa-miR-4251 hsa-miR-4252 hsa-miR-4254 hsa-miR-4265 hsa-miR-4267 hsa-miR-4268 hsa-miR-4269 hsa-miR-4270 hsa-miR-4271 hsa-miR-4279 hsa-miR-4280 hsa-miR-4284
hsa-miR-4287 hsa-miR-4289 hsa-miR-4293 hsa-miR-4296 hsa-miR-4297 hsa-miR-4298 hsa-miR-4301 hsa-miR-4303 hsa-miR-4306 hsa-miR-4312 hsa-miR-4314 hsa-miR-4322 hsa-miR-4324 hsa-miR-4325 hsa-miR-4421 hsa-miR-4423-5p hsa-miR-4425 hsa-miR-4430 hsa-miR-4433a-3p hsa-miR-4433a-5p hsa-miR-4433b-3p hsa-miR-4433b-5p hsa-miR-4435 hsa-miR-4438 hsa-miR-4439
hsa-miR-4441 hsa-miR-4443 hsa-miR-4444 hsa-miR-4446-3p hsa-miR-4446-5p hsa-miR-4447 hsa-miR-4448 hsa-miR-4449 hsa-miR-4451 hsa-miR-4453 hsa-miR-4456 hsa-miR-4458 hsa-miR-4464 hsa-miR-4466 hsa-miR-4469 hsa-miR-4470 hsa-miR-4471 hsa-miR-4472 hsa-miR-4478 hsa-miR-448 hsa-miR-4480 hsa-miR-4481 hsa-miR-4484 hsa-miR-4485-5p hsa-miR-4486
hsa-miR-4488 hsa-miR-4492 hsa-miR-4493 hsa-miR-4498 hsa-miR-4500 hsa-miR-4502 hsa-miR-4505 hsa-miR-4508 hsa-miR-450a-1-3p hsa-miR-450b-3p hsa-miR-450b-5p hsa-miR-4512 hsa-miR-4514 hsa-miR-4517 hsa-miR-4519 hsa-miR-4524a-3p hsa-miR-4524a-5p hsa-miR-4524b-3p hsa-miR-4524b-5p hsa-miR-4537 hsa-miR-4538 hsa-miR-455-3p hsa-miR-4635 hsa-miR-4639-3p hsa-miR-4640-3p
hsa-miR-4643 hsa-miR-4644 hsa-miR-4646-3p hsa-miR-4646-5p hsa-miR-4649-3p hsa-miR-4651 hsa-miR-4659a-3p hsa-miR-4659b-3p hsa-miR-466 hsa-miR-4662a-3p hsa-miR-4664-5p hsa-miR-4666a-5p hsa-miR-4666b hsa-miR-4667-3p hsa-miR-4667-5p hsa-miR-4668-3p hsa-miR-4668-5p hsa-miR-4670-3p hsa-miR-4676-5p hsa-miR-4680-5p hsa-miR-4683 hsa-miR-4684-5p hsa-miR-4685-3p hsa-miR-4685-5p hsa-miR-4689
hsa-miR-4691-5p hsa-miR-4692 hsa-miR-4694-3p hsa-miR-4695-5p hsa-miR-4697-5p hsa-miR-4698 hsa-miR-4699-3p hsa-miR-4699-5p hsa-miR-4700-5p hsa-miR-4701-3p hsa-miR-4701-5p hsa-miR-4703-3p hsa-miR-4703-5p hsa-miR-4707-5p hsa-miR-4708-5p hsa-miR-4709-3p hsa-miR-4710 hsa-miR-4711-3p hsa-miR-4713-3p hsa-miR-4713-5p hsa-miR-4716-3p hsa-miR-4716-5p hsa-miR-4717-3p hsa-miR-4717-5p hsa-miR-4719
hsa-miR-4721 hsa-miR-4722-3p hsa-miR-4722-5p hsa-miR-4723-3p hsa-miR-4723-5p hsa-miR-4725-3p hsa-miR-4726-3p hsa-miR-4728-5p hsa-miR-4731-5p hsa-miR-4732-5p hsa-miR-4739 hsa-miR-4742-5p hsa-miR-4745-5p hsa-miR-4746-3p hsa-miR-4747-5p hsa-miR-4748 hsa-miR-4751 hsa-miR-4752 hsa-miR-4753-5p hsa-miR-4755-3p hsa-miR-4755-5p hsa-miR-4756-5p hsa-miR-4757-5p hsa-miR-4763-3p hsa-miR-4766-5p
hsa-miR-4767 hsa-miR-4768-3p hsa-miR-4770 hsa-miR-4771 hsa-miR-4772-3p hsa-miR-4772-5p hsa-miR-4773 hsa-miR-4774-3p hsa-miR-4777-5p hsa-miR-4778-3p hsa-miR-4780 hsa-miR-4781-3p hsa-miR-4784 hsa-miR-4786-3p hsa-miR-4786-5p hsa-miR-4787-5p hsa-miR-4789-3p hsa-miR-4789-5p hsa-miR-4793-3p hsa-miR-4794 hsa-miR-4800-5p hsa-miR-4802-5p hsa-miR-4803 hsa-miR-483-5p hsa-miR-485-5p
hsa-miR-488-3p hsa-miR-488-5p hsa-miR-490-3p hsa-miR-491-5p hsa-miR-494-3p hsa-miR-496 hsa-miR-497-3p hsa-miR-497-5p hsa-miR-498-5p hsa-miR-5001-5p hsa-miR-5002-3p hsa-miR-5006-3p hsa-miR-5006-5p hsa-miR-5007-5p hsa-miR-5008-3p hsa-miR-5008-5p hsa-miR-500a-5p hsa-miR-500b-3p hsa-miR-500b-5p hsa-miR-501-5p hsa-miR-5010-3p hsa-miR-5011-3p hsa-miR-5011-5p hsa-miR-503-5p hsa-miR-504-3p
hsa-miR-505-5p hsa-miR-507 hsa-miR-508-5p hsa-miR-5087 hsa-miR-5088-3p hsa-miR-5089-5p hsa-miR-5090 hsa-miR-5093 hsa-miR-510-3p hsa-miR-510-5p hsa-miR-511-3p hsa-miR-511-5p hsa-miR-512-3p hsa-miR-513a-3p hsa-miR-513a-5p hsa-miR-513c-3p hsa-miR-513c-5p hsa-miR-514b-5p hsa-miR-515-3p hsa-miR-515-5p hsa-miR-5186 hsa-miR-5187-5p hsa-miR-5189-3p hsa-miR-5189-5p hsa-miR-518a-5p
hsa-miR-518d-5p hsa-miR-518e-5p hsa-miR-518f-5p hsa-miR-5192 hsa-miR-5193 hsa-miR-5194 hsa-miR-5195-3p hsa-miR-5196-5p hsa-miR-519a-5p hsa-miR-519b-5p hsa-miR-519c-5p hsa-miR-519d-3p hsa-miR-519e-3p hsa-miR-520a-3p hsa-miR-520a-5p hsa-miR-520b-3p hsa-miR-520c-3p hsa-miR-520c-5p hsa-miR-520d-3p hsa-miR-520e-3p hsa-miR-520f-3p hsa-miR-520g-3p hsa-miR-520h hsa-miR-521 hsa-miR-522-5p
hsa-miR-523-3p hsa-miR-523-5p hsa-miR-525-5p hsa-miR-526a-5p hsa-miR-526b-3p hsa-miR-526b-5p hsa-miR-527 hsa-miR-532-3p hsa-miR-539-5p hsa-miR-541-5p hsa-miR-543 hsa-miR-548a-3p hsa-miR-548a-5p hsa-miR-548ab hsa-miR-548ac hsa-miR-548ad-5p hsa-miR-548ae-5p hsa-miR-548ah-5p hsa-miR-548aj-5p hsa-miR-548ak hsa-miR-548am-5p hsa-miR-548an hsa-miR-548ap-5p hsa-miR-548aq-5p hsa-miR-548ar-3p
hsa-miR-548ar-5p hsa-miR-548as-3p hsa-miR-548as-5p hsa-miR-548au-5p hsa-miR-548av-5p hsa-miR-548aw hsa-miR-548ay-5p hsa-miR-548az-3p hsa-miR-548az-5p hsa-miR-548b-5p hsa-miR-548bb-3p hsa-miR-548bb-5p hsa-miR-548c-3p hsa-miR-548c-5p hsa-miR-548d-3p hsa-miR-548d-5p hsa-miR-548e-3p hsa-miR-548e-5p hsa-miR-548f-3p hsa-miR-548f-5p hsa-miR-548g-5p hsa-miR-548h-3p hsa-miR-548h-5p hsa-miR-548i hsa-miR-548j-5p
hsa-miR-548k hsa-miR-548l hsa-miR-548m hsa-miR-548n hsa-miR-548o-5p hsa-miR-548s hsa-miR-548t-5p hsa-miR-548w hsa-miR-548x-5p hsa-miR-548y hsa-miR-548z hsa-miR-550a-3-5p hsa-miR-550a-5p hsa-miR-550b-2-5p hsa-miR-552-3p hsa-miR-555 hsa-miR-556-5p hsa-miR-557 hsa-miR-5571-3p hsa-miR-558 hsa-miR-5580-5p hsa-miR-5581-5p hsa-miR-5582-3p hsa-miR-5583-3p hsa-miR-5587-3p
hsa-miR-5589-5p hsa-miR-559 hsa-miR-5590-5p hsa-miR-5591-3p hsa-miR-562 hsa-miR-567 hsa-miR-568 hsa-miR-5680 hsa-miR-5683 hsa-miR-5691 hsa-miR-5692a hsa-miR-5692b hsa-miR-5692c hsa-miR-5693 hsa-miR-5697 hsa-miR-5698 hsa-miR-5699-3p hsa-miR-5704 hsa-miR-571 hsa-miR-573 hsa-miR-574-5p hsa-miR-575 hsa-miR-577 hsa-miR-578 hsa-miR-5787
hsa-miR-580-3p hsa-miR-580-5p hsa-miR-582-3p hsa-miR-587 hsa-miR-588 hsa-miR-589-3p hsa-miR-589-5p hsa-miR-590-3p hsa-miR-592 hsa-miR-593-3p hsa-miR-595 hsa-miR-597-5p hsa-miR-600 hsa-miR-603 hsa-miR-605-5p hsa-miR-607 hsa-miR-6076 hsa-miR-6077 hsa-miR-6079 hsa-miR-608 hsa-miR-6083 hsa-miR-6086 hsa-miR-6088 hsa-miR-610 hsa-miR-612
hsa-miR-6124 hsa-miR-6131 hsa-miR-6132 hsa-miR-6134 hsa-miR-615-3p hsa-miR-616-5p hsa-miR-619-3p hsa-miR-619-5p hsa-miR-620 hsa-miR-622 hsa-miR-623 hsa-miR-627-3p hsa-miR-627-5p hsa-miR-629-3p hsa-miR-636 hsa-miR-638 hsa-miR-640 hsa-miR-642a-5p hsa-miR-643 hsa-miR-644a hsa-miR-646 hsa-miR-647 hsa-miR-6499-3p hsa-miR-650 hsa-miR-6501-5p
hsa-miR-6504-3p hsa-miR-6506-5p hsa-miR-6509-3p hsa-miR-651-3p hsa-miR-6510-5p hsa-miR-6511a-5p hsa-miR-6511b-5p hsa-miR-6512-3p hsa-miR-6513-5p hsa-miR-6514-3p hsa-miR-6514-5p hsa-miR-6516-3p hsa-miR-6516-5p hsa-miR-652-3p hsa-miR-654-3p hsa-miR-656-5p hsa-miR-660-3p hsa-miR-663b hsa-miR-664a-5p hsa-miR-665 hsa-miR-670-3p hsa-miR-671-5p hsa-miR-6715b-5p hsa-miR-6720-5p hsa-miR-6721-5p
hsa-miR-6722-5p hsa-miR-6727-3p hsa-miR-6728-5p hsa-miR-6732-3p hsa-miR-6734-3p hsa-miR-6736-3p hsa-miR-6736-5p hsa-miR-6737-3p hsa-miR-6737-5p hsa-miR-6738-5p hsa-miR-6740-3p hsa-miR-6742-3p hsa-miR-6742-5p hsa-miR-6744-3p hsa-miR-6745 hsa-miR-6747-3p hsa-miR-6747-5p hsa-miR-6748-3p hsa-miR-6748-5p hsa-miR-6749-3p hsa-miR-6749-5p hsa-miR-675-5p hsa-miR-6751-3p hsa-miR-6752-5p hsa-miR-6753-5p
hsa-miR-6754-5p hsa-miR-6756-3p hsa-miR-6756-5p hsa-miR-6758-3p hsa-miR-6758-5p hsa-miR-6759-5p hsa-miR-6760-3p hsa-miR-6763-3p hsa-miR-6763-5p hsa-miR-6764-5p hsa-miR-6765-3p hsa-miR-6766-5p hsa-miR-6768-3p hsa-miR-6768-5p hsa-miR-6769a-3p hsa-miR-6769a-5p hsa-miR-6769b-3p hsa-miR-6769b-5p hsa-miR-6771-3p hsa-miR-6773-3p hsa-miR-6775-3p hsa-miR-6775-5p hsa-miR-6778-3p hsa-miR-6778-5p hsa-miR-6779-5p
hsa-miR-6780a-5p hsa-miR-6780b-3p hsa-miR-6780b-5p hsa-miR-6782-5p hsa-miR-6783-3p hsa-miR-6783-5p hsa-miR-6784-5p hsa-miR-6785-5p hsa-miR-6788-5p hsa-miR-6790-3p hsa-miR-6792-3p hsa-miR-6793-5p hsa-miR-6794-3p hsa-miR-6794-5p hsa-miR-6795-3p hsa-miR-6795-5p hsa-miR-6796-5p hsa-miR-6797-3p hsa-miR-6799-5p hsa-miR-6800-3p hsa-miR-6804-5p hsa-miR-6805-3p hsa-miR-6807-3p hsa-miR-6807-5p hsa-miR-6808-5p
hsa-miR-6811-3p hsa-miR-6811-5p hsa-miR-6812-5p hsa-miR-6814-5p hsa-miR-6818-3p hsa-miR-6818-5p hsa-miR-6819-3p hsa-miR-6819-5p hsa-miR-6821-3p hsa-miR-6823-5p hsa-miR-6825-5p hsa-miR-6826-3p hsa-miR-6826-5p hsa-miR-6827-3p hsa-miR-6827-5p hsa-miR-6828-5p hsa-miR-6830-3p hsa-miR-6831-5p hsa-miR-6832-3p hsa-miR-6832-5p hsa-miR-6833-5p hsa-miR-6834-3p hsa-miR-6836-5p hsa-miR-6837-5p hsa-miR-6838-5p
hsa-miR-6840-3p hsa-miR-6841-3p hsa-miR-6842-3p hsa-miR-6842-5p hsa-miR-6843-3p hsa-miR-6845-3p hsa-miR-6847-3p hsa-miR-6847-5p hsa-miR-6848-3p hsa-miR-6849-3p hsa-miR-6851-5p hsa-miR-6852-5p hsa-miR-6855-5p hsa-miR-6856-5p hsa-miR-6858-3p hsa-miR-6858-5p hsa-miR-6859-3p hsa-miR-6860 hsa-miR-6864-3p hsa-miR-6864-5p hsa-miR-6866-3p hsa-miR-6866-5p hsa-miR-6867-3p hsa-miR-6867-5p hsa-miR-6869-5p
hsa-miR-6870-5p hsa-miR-6871-5p hsa-miR-6872-3p hsa-miR-6873-5p hsa-miR-6874-3p hsa-miR-6875-3p hsa-miR-6875-5p hsa-miR-6877-3p hsa-miR-6878-3p hsa-miR-6879-3p hsa-miR-6880-3p hsa-miR-6880-5p hsa-miR-6882-5p hsa-miR-6883-5p hsa-miR-6884-3p hsa-miR-6884-5p hsa-miR-6885-3p hsa-miR-6885-5p hsa-miR-6886-3p hsa-miR-6887-3p hsa-miR-6887-5p hsa-miR-6888-5p hsa-miR-6889-3p hsa-miR-6890-3p hsa-miR-6890-5p
hsa-miR-6892-3p hsa-miR-6893-5p hsa-miR-6895-3p hsa-miR-7-5p hsa-miR-7106-5p hsa-miR-7107-5p hsa-miR-7109-5p hsa-miR-711 hsa-miR-7110-5p hsa-miR-7111-5p hsa-miR-7113-3p hsa-miR-7113-5p hsa-miR-7114-3p hsa-miR-7151-3p hsa-miR-7152-5p hsa-miR-7154-3p hsa-miR-7157-3p hsa-miR-7158-3p hsa-miR-7160-3p hsa-miR-7160-5p hsa-miR-744-3p hsa-miR-7515 hsa-miR-762 hsa-miR-764 hsa-miR-765
hsa-miR-766-3p hsa-miR-766-5p hsa-miR-767-5p hsa-miR-769-3p hsa-miR-769-5p hsa-miR-7703 hsa-miR-7704 hsa-miR-7705 hsa-miR-7843-3p hsa-miR-7845-5p hsa-miR-7847-3p hsa-miR-7854-3p hsa-miR-7855-5p hsa-miR-7975 hsa-miR-7976 hsa-miR-7977 hsa-miR-8054 hsa-miR-8055 hsa-miR-8057 hsa-miR-8059 hsa-miR-8060 hsa-miR-8063 hsa-miR-8070 hsa-miR-8073 hsa-miR-8074
hsa-miR-8075 hsa-miR-8076 hsa-miR-8081 hsa-miR-8084 hsa-miR-8089 hsa-miR-8485 hsa-miR-874-3p hsa-miR-877-3p hsa-miR-877-5p hsa-miR-885-3p hsa-miR-887-5p hsa-miR-888-5p hsa-miR-891a-5p hsa-miR-891b hsa-miR-892a hsa-miR-9-3p hsa-miR-9-5p hsa-miR-924 hsa-miR-92a-2-5p hsa-miR-92a-3p hsa-miR-92b-3p hsa-miR-93-3p hsa-miR-93-5p hsa-miR-936 hsa-miR-937-5p
hsa-miR-938 hsa-miR-939-3p hsa-miR-939-5p hsa-miR-940 hsa-miR-942-3p hsa-miR-943 hsa-miR-944 hsa-miR-9500 hsa-miR-96-3p hsa-miR-98-5p hsa-miR-99a-5p hsa-miR-99b-5p
